Organism: Homo sapiens
Source: Human Phenotype Ontology gene annotations

Genes with this phenotype in their diseases (37):
- FANCB (FA complementation group B): Fanconi anemia complementation group B (OMIM:300514, occasional)
- TRIP13 (thyroid hormone receptor interactor 13): Mosaic variegated aneuploidy syndrome (ORPHA:1052, occasional)
- GRIP1 (glutamate receptor interacting protein 1): Fraser syndrome (ORPHA:2052, occasional); Fraser syndrome 3 (OMIM:617667, 1/3)
- TBX4 (T-box transcription factor 4): Tetraamelia-multiple malformations syndrome (ORPHA:3301, frequent)
- BUB3 (BUB3 mitotic checkpoint protein): Mosaic variegated aneuploidy syndrome (ORPHA:1052, occasional)
- ALG9 (ALG9 alpha-1,2-mannosyltransferase): ALG9-CDG (ORPHA:79328, occasional); Gillessen-Kaesbach-Nishimura syndrome (OMIM:263210, 4/4)
- WNT3 (Wnt family member 3): Tetraamelia-multiple malformations syndrome (ORPHA:3301, frequent)
- FRAS1 (Fraser extracellular matrix complex subunit 1): Fraser syndrome (ORPHA:2052, occasional)
- JMJD1C (jumonji domain containing 1C): 22q11.2 deletion syndrome (ORPHA:567, occasional)
- PUF60 (poly(U) binding splicing factor 60): 8q24.3 microdeletion syndrome (ORPHA:508488, occasional)
- DHCR7 (7-dehydrocholesterol reductase): Smith-Lemli-Opitz syndrome (OMIM:270400); Smith-Lemli-Opitz syndrome (ORPHA:818, frequent)
- WT1 (WT1 transcription factor): Meacham syndrome (ORPHA:3097, frequent)
- GP1BB (glycoprotein Ib platelet subunit beta): 22q11.2 deletion syndrome (ORPHA:567, occasional)
- UFD1 (ubiquitin recognition factor in ER associated degradation 1): 22q11.2 deletion syndrome (ORPHA:567, occasional)
- COMT (catechol-O-methyltransferase): 22q11.2 deletion syndrome (ORPHA:567, occasional)
- FREM2 (FRAS1 related extracellular matrix 2): Fraser syndrome (ORPHA:2052, occasional)
- HYLS1 (HYLS1 centriolar and ciliogenesis associated): hydrolethalus syndrome 1 (OMIM:236680, 35/56)
- AKT1 (AKT serine/threonine kinase 1): Proteus syndrome (ORPHA:744, frequent)
- GPC3 (glypican 3): Simpson-Golabi-Behmel syndrome type 1 (OMIM:312870)
- TBX1 (T-box transcription factor 1): 22q11.2 deletion syndrome (ORPHA:567, occasional)
- PLXND1 (plexin D1): Common arterial trunk (ORPHA:3384, occasional)
- BUB1B (BUB1 mitotic checkpoint serine/threonine kinase B): Mosaic variegated aneuploidy syndrome (ORPHA:1052, occasional)
- EMG1 (EMG1 N1-specific pseudouridine methyltransferase): Bowen-Conradi syndrome (ORPHA:1270, occasional)
- CEP57 (centrosomal protein 57): Mosaic variegated aneuploidy syndrome (ORPHA:1052, occasional); mosaic variegated aneuploidy syndrome 2 (OMIM:614114, 1/4)
- GDF1 (growth differentiation factor 1): right atrial isomerism (OMIM:208530)
- HIRA (histone cell cycle regulator): 22q11.2 deletion syndrome (ORPHA:567, occasional)
- FOXF1 (forkhead box F1): alveolar capillary dysplasia with misalignment of pulmonary veins (OMIM:265380)
- GLI3 (GLI family zinc finger 3): Pallister-Hall syndrome (ORPHA:672, occasional); Pallister-Hall syndrome (OMIM:146510)
- NEK8 (NIMA related kinase 8): renal-hepatic-pancreatic dysplasia 2 (OMIM:615415, 1/3)
- LBR (lamin B receptor): Greenberg dysplasia (OMIM:215140, 1/1)
- BUB1 (BUB1 mitotic checkpoint serine/threonine kinase): Mosaic variegated aneuploidy syndrome (ORPHA:1052, occasional)
- RREB1 (ras responsive element binding protein 1): 22q11.2 deletion syndrome (ORPHA:567, occasional)
- CHUK (component of inhibitor of nuclear factor kappa B kinase complex): cocoon syndrome (OMIM:613630, 2/2)
- SEC24C (SEC24 homolog C, COPII component): 22q11.2 deletion syndrome (ORPHA:567, occasional)
- ARVCF (ARVCF delta catenin family member): 22q11.2 deletion syndrome (ORPHA:567, occasional)
- RSPO2 (R-spondin 2): Tetraamelia-multiple malformations syndrome (ORPHA:3301, frequent)
- PIGT (phosphatidylinositol glycan anchor biosynthesis class T): Intellectual disability-seizures-hypophosphatasia-ophthalmic-skeletal anomalies syndrome (ORPHA:369837, occasional)

Further genes annotated to more specific terms (7):
FAAP100 CIROZ RAB34 NODAL MEIS2 CC2D2A ZIC3

Phenotype: Abnormal lung lobation
A developmental defect in the formation of pulmonary lobes.
Identifier: HP:0002101
Synonyms: Abnormal pulmonary lobation; Defective lung lobation; Lung segmentation defects
Parent terms: is a Abnormal lung development
Child terms with annotated genes: Bilateral trilobed lung (4); Bilobed right lung (4); Congenital lobar overinflation (1)
